Organism: Homo sapiens
Source: Enrichr library Rummagene signatures
Set type: gene sets mined from supplementary tables of open-access papers
Resource: https://rummagene.com/

Labelled up (168):
ABCC1 ABL1 ADARB1 ALOX5 AMPD3 AREG ARHGEF1 B4GALT1 BAMBI BCL2 BLK BLOC1S2 BMI1 CASP8 CAST CBFA2T3 CCL5 CCNT2 CD1D CD22 CD24 CD37 CD47 CD48 CD72
CDC14A CDKN2D CEBPZ CFLAR CIB1 CIITA CLU COL18A1 COMMD3-BMI1 CR1 CR1L CTNNBIP1 CUX1 CXCR4 DCP2 DDR1 DDX39A DDX52 DHX9 DICER1 DLG1 DLL1 DOCK10 DYRK2 EIF3M
ELF1 ERICH1 FA2H FCER2 FGF9 FGR FLT1 FOXP1 FUS FYRD1 GAB2 GAB4 GABBR1 GATA2 GCH1 GDF11 GNRH1 GPR18 GRK5 GSK3B HHEX HPS1 ICOSLG IDS IGF1R
IKBKB IL12A IL6ST ING1 IRF8 IRS2 ITGA2B KHNYN KIF21B KLF13 KLF4 KLF9 KLHL18 LAMA5 LRRFIP1 LY86 MAP4K1 MAX MNDA MTSS1 MXRA7 NCK2 NFATC1 NFKB1 NFX1
NOTCH2 NR3C1 NR4A1 NR4A3 PELI1 PF4 PF4V1 PHF3 PHTF2 PLAC8 PLCG1 PPP1R2 PPP1R2B PPP1R2P1 PPP2R5E PTBP2 PTGS1 PTK2 PTPRK PYHIN1 RAF1 RALGAPB RBBP6 RBM38 RBM5
RECK RICTOR RMND5A RPL11 SAV1 SERTAD2 SFI1 SFPQ SKI SLC6A6 SMAD3 SMC3 SNX2 SOX7 SP100 SRRM1 SSB STK10 STX3 TAOK3 TCEA1 TGIF2 TNFAIP3 TNFRSF10A TNFRSF10B
TNFRSF10C TNFRSF10D TNFSF13 TRA2B TSPYL5 TTBK2 UBE2D3 VAV3 VSIR YTHDC1 ZBTB16 ZEB1 ZFR ZNF318 ZNF493 ZNF600 ZNF8 ZZZ3

Set: PMC6756037-41375 2019 392 MOESM8 ESM.xlsx-MBC Up And H3K27me3 In prePB PB-Supplementary Table 5 Pathway Enrichment Analysis Of ChIP-annotation Genes Differentially Regulated In PCD
Study: PMC6756037
